PMC9084694-RMB2-21-e12464-s005.xlsx-GV MI MII GV-up-GeneName
Homo sapiens, Enrichr library Rummagene signatures

Study: PMC9084694
Set type: gene sets mined from supplementary tables of open-access papers
Resource: https://rummagene.com/

Labelled up (1016):
TMEM250, PDLIM2, LIMD2, RASGRF1, HSF1, TMEM125, TRPV6, MKKS, TUT1, RNF40, PLA2G4B, ZNF880, DCDC2B, NELFB, SERPINB12, C1QTNF9B, TMCC2, GRB2, GAB4, NT5M, ZNF557, CPLX1, SPACA9, SERTAD1, FAM234A,
INO80B, PPP1R9B, EIF1AD, PCNX3, CDC42EP5, TBC1D25, KCTD21, ZNF205, VAT1L, TBL2, PLCG1, PIK3R2, HRC, PDZD9, ZNF45, MYO15A, BAD, RAD51D, DAPK2, SRA1, CHRNA5, ADARB2, TMCO4, POLE4, PPL,
NEGR1, HMGN2, FETUB, ADCK2, ITM2C, CCDC7, CASKIN2, FAM174C, SENP3, PROX2, SIX5, TRPM4, MAP1S, FGF1, QTGAL, TAF6L, PYGB, ANTKMT, CHAC1, ZNF239, IPO13, CNPY1, MBD1, ZBTB17, MRPL41,
CKLF, NFASC, TNNT1, ZCCHC12, MCRIP1, CHMP4BP1, STX4, TLCD1, SLC6A3, CNDP2, DPYSL2, DTYMK, VWA3B, ZNF213, MTG1, ZNF408, CHML, CRHR1, LDLRAP1, INTS11, SLC35E2B, LYRM9, FAM181B, NCBP2AS2, TUBB4A,
PLPP7, DEPTOR, IQCF1, THAP3, GAREM2, TENT5B, MRPL36, UBXN6, POU2F3, WDR24, ALDH1L1, AKR7L, TACO1, RPL36A, GSTZ1, GTF3C6, C1QTNF9, TESK1, ADSS1, LYSET, DLL3, PTH2, MYBL2, PICK1, RABL6,
TMEM160, PADI4, STARD5, MRPL54, KBTBD11, SART1, RECQL4, ZNF35, POMGNT1, GADL1, TM7SF2, NT5C3B, POLR3K, KRT19, ATAD3A, EMP3, ERGIC1, LZTR1, CYP4B1, TIMM10, ATRAID, PTPRC, HSPA12A, ENHO, H2BC1,
TIMM8B, GPRC5C, RIN3, CLIP2, PRR5, HAGH, ZNF623, PPIF, ABCA3, DBN1, AP2A2, TFE3, MAN2A2, TRNAU1AP, DGCR6, SLC25A43, CYTH3, MYO15B, DGKQ, ZRSR2, RPUSD2, CYREN, DNAJB2, TEPSIN, BOLA2,
ABCD1, AKR7A3, TECPR1, ENTPD4, MTHFS, GNAT3, HYOU1, UQCC5, BAG1, SNAI3, ETV3L, COX17, SGF29, DPH2, DOC2B, ERMARD, APOM, PLXNA3, CRAT, MST1R, GYS1, RRP12, TMEM185B, CEBPB, COL18A1,
NATD1, TSR3, EPOP, ENDOV, ROPN1L, PCDH1, NOP2, MRPS18A, COMMD9, CABP7, NEK6, TCF25, GPI, RHBDF1, MAP7D1, SLC12A7, GRIN3B, DYNLRB1, RNF139, ATG9A, MST1L, AP1B1, TOMM40, CDKN3, MICAL1,
FOXRED2, MRPL11, RCN3, CELSR3, NECAB3, ZRSR2P1, NMNAT3, TUSC2, STARD10, DOCK6, ACTR1B, SUPT5H, RABIF, FADD, ARMC6, KDF1, GOLGB1, H2AC20, CTPS2, RING1, COL17A1, COX19, NFIL3, FAM53B, ZSWIM8,
CNPY2, NISCH, EPPK1, ATG2A, CCDC78, GNPNAT1, GBA2, IRF2BPL, EIF3CL, CHMP4B, KCNQ2, RPL39L, STK16, CHTF8, COASY, CFAP74, DHX37, SAMD11, PIK3CD, CDIPT, ADAM11, ATG7, CFAP157, VAMP1, ZNRD2,
LINC02210-CRHR1, KCNV2, COG1, RXRB, PRMT7, RLN1, MECOM, PUF60, GPN2, NR2E3, TSACC, SLC19A1, MRPL27, ZNF593, SLC4A8, NANOS1, TMA7B, ZFTA, RHPN1, DRC12, SP7, B3GALT6, RLN2, ATP6V0A1, ZNF764,
POLR2I, SLC25A10, CD209, GDF6, TAMALIN, CDH4, CAMSAP3, NFE2L1, SDR42E1, RNF121, SLC27A4, BMP1, TRIM2, ASB6, SNX8, PMEL, EMC9, ZFTRAF1, DISC1, CNP, ZNF276, RBMS2, HINT2, SPATA16, CAPN1,
NAA60, PTMS, HDDC3, ALOX12, NFKB1, SLC7A14, NCAPH2, GALK1, CDC42EP4, EXOSC4, STKLD1, BOLA2B, SLC35E2A, EIF3C, FBRS, PQBP1, LSAMP, WFIKKN1, RSPH9, GGA3, LMTK1, ADGRG1, PCBD2, CDA, ULK1,
CHD5, WDR88, NUAK2, SLC27A3, RRBP1, PJA1, RRP36, TTC9C, TPSG1, D2HGDH, AIFM3, CR1L, USP50, AFF1, FLT3LG, CMC4, TRMT2A, PPOX, ZNF558, OXLD1, CNTN4, ERBB2, MIEN1, COMMD3, PDF,
SAMM50, ATAD3B, SPAAR, TRIM63, EPOR, TIMD4, CCM2L, FAM89B, CPSF1, ISCA2, ASB14, HES1, ZFAND2B, GPR141, PLEKHG5, GEMIN6, ALDH2, DGCR6L, PKN3, LMBR1L, VAMP2, CA10, MRPS12, ZSCAN22, NICN1,
RELT, LEMD2, TBC1D2, AHDC1, CD72, TMA7, E2F3, RSAD1, NIPAL1, SIGIRR, ESS2, TSTD3P, LPO, NT5C, TBC1D19, SLC45A4, MEPCE, RASAL3, FADS3, ENG, PITPNM1, BBLN, BAG3, VAMP8, ASB1,
CCDC51, GTF3C2, IFFO1, DAPK3, LGALS7B, PIGO, CATIP, CAMK2N1, PXMP4, REX1BD, DUSP28, FXR2, REEP2, IER3, ZMAT5, TNIP1, MVK, PFDN6, TOMM7, ECI1, FKBPL, ST14, ADCY3, PTP4A3, R3HCC1,
EMC6, SPATA24, CFAP97D1, ZNF516, MAPK12, FPGS, LSM10, AP1AR, VEPH1, TRAF3IP3, IQANK1, PLEKHO2, TREX1, DERPC, BAX, ITPRIP, FDXR, KIFC2, DYRK2, CTNS, TARBP2, PATZ1, RGL1, SELENOS, EOLA1,
OCEL1, TM4SF5, INAFM2, SCUBE3, TRAPPC5, PTPDC1, NKD1, SGK2, MIB2, EMD, SURF2, SNRNP70, DEXI, SIRT6, PIDD1, JMJD7, WDR18, TAF13, NLRP12, CHD3, DAAM2, BRF2, TMEM177, CCBE1, STAT2,
LMX1B, MAN2B1, UTP18, PELI3, PMM2, RNF187, LYSMD4, UBXN1, OSCAR, NDUFS6, DNALI1, EME2, LRRC45, RPN1, TSLIG3C, TEKT5, SPNS2, IKBKE, ST8SIA1, DPH3, TNIP2, BCL6B, H2AC8, CHRNB1, TRMT1,
GPR39, ACTN3, BAP1, LRRC8E, SLCO4A1, CATSPER1, ZNF354C, KCNAB2, KLHL13, STPG4, MRPL12, TSPYL6, PNMA1, DNAAF3, NECTIN1, TMEM115, TRPM5, MALSU1, TMEM17, AKR7A2, MMP23B, WDR91, HSPA1L, CYTH2, PKD1,
IER2, TYK2, SULT2B1, A1BG, PDIA2, RPL36AL, IBA57, EIF3G, ARHGAP40, NTN1, ZNF786, MAST1, PAGR1, ZNF428, ZBTB20, CFB, NNMT, PSMB10, H1-2, MST1, BLOC1S6, GAB2, SNAP29, PIGZ, ZFPM1,
SLC39A3, SGTA, MEN1, EED, TLE2, ZCCHC18, CIAO3, DVL1P1, ATAD3C, BYSL, OST4, ALDOA, ZBTB12, POMT2, CCDC42, RAB40A, EPS8L1, ART5, NOL6, SLITRK6, FRAT1, MICALL1, GEMIN7, CABIN1, SPR,
MAGED2, ERN2, FLYWCH1, CC2D1B, KLRC4-KLRK1, RPL39, ZNF398, PRKCZ, RAB40AL, SSBP1, LENG1, BOLA1, ELMOD3, INTS1, COL4A2, SNRPC, PLEKHH2, SMPD3, MEGF11, TSPAN17, UBE2J2, CD2BP2, ZDHHC23, DHX34, CLDN11,
DCDC2C, NODAL, SPTBN5, THOP1, GTF3C5, NDUFAF8, UQCC3, SCNM1, CIITA, ZAR1, SLC10A4, EID2, CTRC, ANXA11, SNX21, TBC1D10B, MOCS1, ACAD9, LAMC3, SLC27A5, RASGRP2, PRKRIP1, CRB3, ATP6V1E2, CERS4,
APRT, FCRLB, RBCK1, DNAH6, CYB561D1, CSTPP1, OR9A4, H2AZ2, FASTKD4, PSTPIP1, APOA2, THAP4, VEGFB, HCN2, DVL1, HRAS, ARMC7, CBX8, ARID5A, CSPG4, FNDC7, BAIAP3, ZNF622, WDR6, TRIP6,
SDHAF1, SPATA33, RBP1, HDAC6, P2RX7, ACMSD, MRPS11, TMC4, PIN4, FHIP2B, TMEM86A, NAIF1, HEBP1, PEX11G, JMJD7-PLA2G4B, DNAJC17, ZNF282, KMT5C, SF1, TMEM234, SLC25A53, ZNHIT1, ABHD1, YBX2, ITPR2,
NOPCHAP1, SPSB3, MED16, VMAC, NELFE, FAM124A, RAB40B, SHD, RGS5, TTC9B, PMPCA, POLR2L, EHD1, PPM1F, FBRSL1, TIGD4, PSMG3, NEURL1B, SPC25, CDC37, TIMM44, ACYP2, SGK1, SEMA6C, FAAP20,
TUBB6, SFXN5, XKRX, CGNL1, H2AC4, WFDC3, PTGDR, NMRK2, URGCP, SWSAP1, NOB1, PPFIA3, CCDC86, CNBD2, TPRN, TUBB4B, LOXHD1, GCNT3, HDC, PDRG1, VAV2, CCDC136, RANGAP1, TBC1D10A, ZNF287,
PIP4K2B, GIPC1, ASB9, ZER1, PTGR3, YBEY, DNAAF1, NMRAL1, HSPA12B, PRDM7, WDR86, ZFPL1, MKS1, PPP6R2, MYH9, CHTOP, ATRIP, CLPTM1, BOLA3, SBNO2, GABARAPL1, MPPE1, KCTD17, GFER, AKT1S1,
SCO1, DOC2A, TTLL12, MRPS17, TMEM107, HSPA2, ZNF296, RANBP3, EOLA2, RAB11FIP3, ARL6IP4, PFAS, CC2D1A, MAN2C1, AGFG2, SHROOM2, ATG4D, TRAPPC12, SDR42E2, VARS2, MNX1, TMEM229B, KCNK16, STMP1, MRPS18C,
FMNL3, ODAD1, RALGDS, GALNT15, PDE12, CHTF18, OGFOD2, CATSPER2, DUS1L, UNC45A, UBL4A, PIERCE1, UBALD2, MEX3A, XYLT1, GPAT4, GRAMD2A, RUNDC3A, MAP3K11, CACNB3, DNAJC30, TYSND1, ULK3, KNCN, BCL2L14,
TUBGCP6, IRS1, SNX17, SMG5, DAD1, SAP30L, MRPL57, LAMTOR4, FAM229B, TMEM217B, ATP2B2, GTPBP6, SMIM12, LHX4, SKIC2, SLC5A6, SLC45A1, CHRDL1, RFX2, MED31, NFKBIE, TOP3B, SWI5, TXN, BTG3,
ARRB2, FOXN4, PIR, KCNC4, FBXL22, NR2F6, BAMBI, MTCP1, CANT1, RRP9, SLC37A4, ZBTB48, CCDC22, ATP5MC1, TRIM13, TIMM8A, GALNT12, LRRN2, HEXIM2, ALPK2, ITFG2, PPP2R3B, TOR1B, TRIM29, ZGPAT,
MIGA2, DNAJB1, ADCY1, BAG6, TREX2, TMEM140, TXNRD2, RFNG, DPH3P1, KCNA7, SRF, VPS33B, ZNF418, NTMT1, P2RX5, SETBP1, ITK, RABEPK, DCAF11, SYCE1, CNIH4, PRRT3, ARFGAP1, PATE4, URM1,
FBL, VPS4A, MAPK8IP3, MAFF, DNASE2, AAK1, GRWD1, TSEN34, PLEKHO1, GGA2, SRRD, RCCD1, TCF19, NXT1, ZNF780A, NUBP2, NLE1, ZNF446, ARF6, TMEM217, FUCA2, FN3KRP, LOXL2, OSBP2, FRS3,
JAG2, TNNC1, SPRY1, MAT1A, CLMP, TMEM25, MYH7B, OR52K2, KLRK1, TMEM39B, RBIS, NES, DOK2, PPP1R12C, MAEA, CSRP1, PMFBP1, MYBBP1A, XYLT2, POFUT2, CACNB1, FUS, CR1, TSPYL1, GABARAPL3,
CISD3, EIF4EBP1, LMNA, NR1H3, SPIRE2, SH3PXD2A, MTERF1, ENKD1, RAB3IL1, CSTB, LIN37, CASKIN1, OR52K1, LGALS7, SLC28A2, MYO1F, TAFA1, HAUS5, PDE6D, DBNL, ADGRA2, DHDDS, ZBTB8B, CENPM, PRDM9,
FAM3B, GATAD1, MRPL52, RMDN3, TNFRSF11B, MAP6D1, C2CD2L, TIMM10B, HDGFL2, STARD6, SCO2, PVR, XPO6, ABCB6, MEIG1, GAK, FAM186B, PRKAR1B, AIF1L, RETSAT, WRAP53, ADPRS, PTGDR2, TMC1, RAB40C,
FNDC8, ZNF335, B3GALT1, REC8, PFKFB3, MAPKAPK2, SEL1L2, NOSTRIN, SLC26A11, PEX5L, FCGRT, DNAH9, HDHD3, GGA1, DEDD2, SMPD1
